Organism: Macaca mulatta
Source: Gene Ontology annotations
Aspect: biological process
Evidence codes: IBA biological aspect of ancestor; IEA electronic annotation

Genes annotated directly (1):
- ZNF326 (zinc finger protein 326): involved in, IBA; IEA

Genes annotated directly: involved in, IEA (4):
- SUPT5H (SPT5 homolog, DSIF elongation factor subunit)
- CCAR2 (cell cycle and apoptosis regulator 2)
- ERCC6 (ERCC excision repair 6, chromatin remodeling factor)
- SETD5 (SET domain containing 5)

Further genes annotated to more specific terms (61):
AFF1, BTBD18, CCNK, CCNT1, CCNT2, CDC73, CDK12, CDK13, CDK9, CDKL5, CTNNB1, EAF1, EAF2, EAPP, ELL, ELL2, ELL3, F6RTA2, F6TR90, GTF2F1, HEXIM1, HNRNPU, INTS1, INTS10, INTS11,
INTS12, INTS13, INTS14, INTS15, INTS3, INTS4, INTS5, INTS6, INTS7, INTS8, INTS9, KAT7, LDB1, LRRC27, NELFA, NELFB, NELFCD, NELFE, PARP1, PPP1CA, PPP1R10, PPP2R1A, PWWP2A, RECQL5, RNF168,
SCAF8, SUPT4H1, TOX4, VHL, WDR43, WDR82, ZC3H4, ZC3H6, ZC3H8, ZMYND11, ZMYND8

GO term: regulation of DNA-templated transcription elongation
Any process that modulates the frequency, rate or extent of transcription elongation, the extension of an RNA molecule after transcription initiation and promoter clearance by the addition of ribonucleotides catalyzed by a DNA-dependent RNA polymerase.
Identifier: GO:0032784
Synonyms: regulation of DNA-dependent transcription, elongation; regulation of DNA-templated transcription, elongation; regulation of transcription elongation, DNA-dependent
Parent terms: is a regulation of DNA-templated transcription
Regulates: regulates DNA-templated transcription elongation
Child terms with annotated genes: negative regulation of DNA-templated transcription, elongation (20); positive regulation of DNA-templated transcription, elongation (29); regulation of transcription elongation by RNA polymerase II (55)
